# BRSK2 (BR serine/threonine kinase 2)

Organism: Homo sapiens
Source: KEA3, BioGRID 2021 library
Content: binding partners from BioGRID

Interacting proteins (12):
BCAR1, CDC25B, CDC25C, COPS5, FZR1, KBTBD7, MAPT, PRKAA1, TRAF6, TRIM25, VCP, WEE1
